Organism: Mus musculus
Source: miEAA, miRBase Seed family mature

microRNAs (2):
mmu-miR-24-2-5p, mmu-miR-24-1-5p

microRNA set: UGCCUAC
